Structure: antennal basiconic sensillum ab3
Species: Drosophila melanogaster
Database: Alliance of Genome Resources curated wild-type expression
Description: A large olfactory basiconic sensillum of the antenna that houses the dendrites of two highly-branched olfactory receptor neurons (Shanbhag et al., 1999), expressing Or22a and Or85b (Couto et al., 2005; de Bruyne and Baker, 2008; Grabe et al., 2016). It has a pore size of about 100 nm and a pore density of about 30 pores per square micrometer (Shanbhag et al., 1999). There are more of these sensilla in females than males (Benton et al., 2025).
Identifier: FBbt:00067024
Synonyms: antennal basiconic sensillum LB-II2; antennal sensillum basiconicum LB-II2
Parent terms: is a large basiconic sensillum of antennal segment 3

Genes expressed here (8):
- Obp19a (Odorant-binding protein 19a): (adult stage, RNA in situ) PMID:27845621
- Obp28a (Odorant-binding protein 28a): (adult stage, immunohistochemistry) PMID:11754509; (adult stage, RNA in situ) PMID:27845621
- Obp83a (Odorant-binding protein 83a): (adult stage, RNA in situ) PMID:27845621
- Obp83b (Odorant-binding protein 83b): (adult stage, RNA in situ) PMID:27845621
- Or22a (Odorant receptor 22a): (adult stage, in situ reporter) PMID:15748842; (adult stage, in situ reporter) PMID:16139208; 2 more
- Or22b (Odorant receptor 22b): (adult stage, in situ reporter) PMID:12628173
- Or33c (Odorant receptor 33c): (adult stage, in situ reporter) PMID:15748842
- Or85b (Odorant receptor 85b): (adult stage, in situ reporter) PMID:16139208
